Organism: Mus musculus
Source: CellMarker 2.0
Tissue: Peripheral blood
Condition: normal

Marker genes (2):
- Cd4 (CD4 antigen): experiment (PMID 24370645)
- CD8: experiment (PMID 24370645)

Cell type: T helper cell, Peripheral blood
Cell Ontology: CL:0000912
Papers: Tinospora cordifolia as a protective and immunomodulatory agent in combination with cisplatin against murine visceral leishmaniasis. Experimental parasitology 2013 (PMID 24370645)
